# autosomal dominant nonsyndromic deafness 79

Organism: Homo sapiens
Source: Rat Genome Database disease ontology annotations
Evidence codes: IAGP association of genotype and phenotype

An autosomal dominant nonsyndromic deafness that has material basis in heterozygous mutation in the SCD5 gene on chromosome 4q21.22.

Genes annotated directly (1):
- SCD5 (stearoyl-CoA desaturase 5): IAGP from OMIM

Identifier: DOID:0112160
Synonyms: autosomal dominant deafness 79; DFNA79; HEARING LOSS, AUTOSOMAL DOMINANT 79
Parent terms: is a autosomal dominant nonsyndromic deafness
